# seminiferous tubule development

Organism: Sus scrofa
Source: Gene Ontology annotations
Aspect: biological process
Evidence codes: IEA electronic annotation

The reproductive developmental process whose specific outcome is the progression of the seminiferous tubule over time, from its formation to the mature structure. Seminiferous tubules are ducts located in the testicles, and are the specific location of meiosis, and the subsequent creation of gametes, namely spermatozoa.

Genes annotated directly (1):
- ING2 (inhibitor of growth family member 2): involved in, IEA

Identifier: GO:0072520
Parent terms: is a tube development; is a reproductive structure development; is a animal gross anatomical part developmental process; part of male gonad development
